enalapril pharmacokinetics pathway
Homo sapiens, Rat Genome Database Pathway Ontology annotations

The pathway of processing - absorption, distribution, metabolism or elimination - of enalapril, an ACE inhibitor. Genetic variations can result in changes in the availability of the drug.

Identifier: PW:0001708
Parent terms: is a ACE inhibitor pharmacokinetics pathway; is a enalapril drug pathway
Evidence codes: EXP inferred from experiment

Genes annotated directly (1):
- ACE (angiotensin I converting enzyme): EXP from SMPDB
